# secretory granule membrane

Organism: Homo sapiens
Source: Harmonizome dataset GO Cellular Component Annotations 2025
Set type: cellular component
Association: gene-cellular component associations from curated gene annotations
Measurement: association by literature curation

The lipid bilayer surrounding a secretory granule. (Gene Ontology, GO_0030667)

Genes (280):
ATP6AP2, OLR1, DNAJC5, CD93, PIGR, SCG3, RAB3D, ITPR1, RAP1A, IRAG2, ATP8A1, CLEC4C, LAMP1, SIGLEC14, SURF4, LAIR1, GP2, RAB24, RAP1B, LY6G6F, ITGB2, RAB14, CCDC136, LILRB2, DYNC1LI1,
VAMP7, TMEM63A, TSPAN14, ITGA2B, PSEN1, TCIRG1, LAMTOR1, LHFPL2, SERPINB12, RAB5B, CEACAM21, CD47, CD59, APLP2, LGALS3, LILRA6, ANXA7, ANPEP, DBH, GAA, PLAU, TMC6, SLCO4C1, PTPRB, PCDH7,
LAMTOR3, HFE, ADAM8, VNN1, ITGB3, CD33, B4GALT1, MGST1, PKP1, CLEC12A, CD177, NFAM1, NDUFA2, SNAP29, SCAMP1, C5AR1, P2RX1, ORMDL3, DEGS1, ANO6, TARM1, ADGRG3, SLC44A2, CEACAM1, NCSTN,
STING1, FCER1G, CA4, FPR2, SFTPA2, SPARC, BST2, CD36, RAB37, LPCAT1, CR1, ITGAM, CD53, RNASE1, CXCR1, TYROBP, TMED10, AGPAT2, TMEM184A, EXOC3, FCAR, RAB31, ALDH3B1, TBC1D10C, HGSNAT,
STBD1, UBR4, RAB44, TMEM179B, CMTM6, ADGRE5, TMED2, ACP3, PRCP, DIAPH1, TLR2, ENPP4, VPS35L, SLC15A4, SRI, CYSTM1, RCAN1, DNAJC13, SPACA3, TMEM95, CHRNB4, PGAP1, CPNE1, GPR84, TEKT3,
RAB6A, MCEMP1, PECAM1, RAB27B, VPS13B, TMED7-TICAM2, SLC30A8, ATP6V1D, DOK3, ITGAL, ATP8B4, DSG1, MS4A3, KCNAB2, DSPP, SELENOP, DMBT1, ATP11A, ATAD3B, SPACA1, CD109, NBEAL2, CDC50A, LAMTOR2, MAGT1,
ABCA3, MLEC, FPR1, TOM1, CD9, HMOX2, VAMP1, RHOF, NFASC, RAB10, IGF2R, PLAUR, LILRA3, RAB4B, CD300A, SIGLEC9, RAB26, SYNGR1, ATP6V0C, MYCBP2, CKAP4, AP2A2, FABP5, FCGR2A, SLC30A2,
ITGAX, ICA1, TMX3, ADGRE3, RAB9B, SLC18A2, RAB7A, FRMPD3, PTPRC, ABCA13, SYTL4, CYBB, RAB3A, CD58, RHOA, PGRMC1, PRKCSH, SLC18A1, AZU1, CLEC5A, CD68, CEACAM6, ATP11B, DYNLL1, CYB561,
MMP12, PTPRJ, HVCN1, IZUMO1, HLA-B, CLEC4D, SERPINB6, ITGAV, SLC17A9, NCKAP1L, CEACAM8, LOC124905743, ITPR3, ADAM10, SIRPA, MANBA, MOXD1, SERPINB10, PHACTR2, ITPR2, RHOG, VAMP8, DDOST, CYB5R1, SLC30A5,
IQGAP2, GLIPR1, SVIP, SLC2A5, SLC18B1, MMP28, SLC2A3, TMBIM1, RAB18, LAMP2, STK10, DGAT1, NRAS, RAB5C, RAP2C, SLC27A2, HYAL3, COPB1, ARL8A, CD44, IQGAP1, CYBA, CPNE3, STOM, PCSK4,
SNAP23, SIGLEC5, PTPRN2, SNCA, MOSPD2, HLA-C, SNAP25, CXCR2, CUZD1, CD55, PTAFR, SELL, ACRBP, SERPINA5, TNFRSF1B, ATP6V0A1, SYT4, MGAM, NDUFC2, SLC11A1, ABCC4, ITM2C, C3AR1, AP1M1, VAPA,
TRPM2, VAMP2, CD63, RAP2B, SIRPB1

Link: http://amigo.geneontology.org/amigo/term/GO:0030667
